HP_SNORING
Homo sapiens, MSigDB 2026.2.Hs, Human Phenotype Ontology

Snoring. Deep, noisy breathing during sleep, accompanied by hoarse or harsh sounds, is caused by the vibration of respiratory structures, especially the soft palate. This vibration results in sound due to obstructed air movement during breathing while sleeping. [PMID:35216759]

Exact source: HP:0025267

Members (12):
AHDC1, AMOTL1, EDN1, GNAI3, GPR101, GUSB, HEPHL1, MSL2, NAA80, PLCB4, PTBP1, ZFX
